Organism: Bos taurus
Source: Gene Ontology annotations
Aspect: biological process
Evidence codes: IBA biological aspect of ancestor; IEA electronic annotation; ISS sequence or structural similarity

Genes annotated directly (4):
- DCUN1D1: involved in, IBA; IEA
- DCUN1D2: involved in, IBA; IEA
- DCUN1D3: involved in, ISS; IBA; IEA
- DCUN1D5: involved in, ISS; IBA; IEA

GO term: positive regulation of protein neddylation
Any process that activates or increases the frequency, rate or extent of protein neddylation.
Identifier: GO:2000436
Synonyms: positive regulation of RUB1-protein conjugation
Parent terms: is a positive regulation of protein modification by small protein conjugation or removal; is a regulation of protein neddylation
Regulates: positively regulates protein neddylation
